Organism: Homo sapiens
Source: Rat Genome Database disease ontology annotations
Evidence codes: IAGP association of genotype and phenotype

Genes annotated directly (1):
- ACE (angiotensin I converting enzyme): IAGP from ClinVar PMID:25741868

Disease: Angiotensin I-Converting Enzyme, Benign Serum Increase
Identifier: DOID:9008705
Parent terms: is a inherited metabolic disorder
